Structure: neural retinal epithelium
Species: Mus musculus
Database: Alliance of Genome Resources curated wild-type expression
Identifier: EMAPA:17171
Parent terms: is a retina epithelium; part of neural retina
Aspect: anatomical structure

Genes expressed here (502):
- Clk1: (TS22, RNA in situ) PMID:15226823
- Fam161a: (TS20, RNA in situ) PMID:20705279; (TS22, RNA in situ) PMID:20705279
- Kcnh7: (TS21, RNA in situ) PMID:14643686
- Irx5: (TS21, RNA in situ) PMID:11520674; (TS21, RNA in situ) PMID:10704856
- Pkmyt1: (TS22, RNA in situ) PMID:15226823
- Ptp4a1: (TS22, RNA in situ) PMID:15226823
- Marcksl1: (TS22, RNA in situ) PMID:15226823; (TS20, RNA in situ) PMID:15226823
- Pax2: (TS19, RNA in situ) PMID:1283313; (TS18, RNA in situ) PMID:1977575
- Sox2: (TS22, RNA in situ) PMID:15226823; (TS20, RNA in situ) PMID:15226823
- Gja1: (TS18, immunohistochemistry) PMID:1315676; (TS19, immunohistochemistry) PMID:1315676; 2 more
- Smn1: (TS22, immunohistochemistry) PMID:19642194; (TS20, RNA in situ) PMID:15226823; 2 more
- Uqcc1: (TS22, RNA in situ) PMID:11118897
- Sox4: (TS20, RNA in situ) PMID:15226823; (TS22, RNA in situ) PMID:11180952; 1 more
- Stk16: (TS22, RNA in situ) PMID:15226823; (TS20, RNA in situ) PMID:15226823
- Etv4: (TS21, RNA in situ) PMID:9285689
- Dll1: (TS21, knock-in reporter) PMID:10473134
- Rab11fip4: (TS21, RNA in situ) PMID:17089410; (TS20, RNA in situ) PMID:17089410; 1 more
- Glcci1: (TS22, RNA in situ) PMID:15226823; (TS20, RNA in situ) PMID:15226823
- Tia1: (TS22, RNA in situ) PMID:8759725
- Cdh11 (cadherin 11): (TS22, RNA in situ) PMID:15226823; (TS20, RNA in situ) PMID:15226823
- Irx4: (TS21, RNA in situ) PMID:11520674; (TS21, RNA in situ) PMID:11335133
- Fabp7: (TS22, RNA in situ) PMID:15226823
- Efnb2: (TS21, RNA in situ) PMID:10683176
- Stmn1 (stathmin 1): (TS22, RNA in situ) PMID:15226823; (TS20, RNA in situ) PMID:15226823
- Foxp2: (TS20, RNA in situ) PMID:19449303
- Rraga: (TS22, RNA in situ) PMID:15226823
- Chrnb3: (TS22, RNA in situ) PMID:15226823
- Itm2a: (TS20, RNA in situ) PMID:19449303
- Slit1: (TS22, RNA in situ) PMID:10433822; (TS22, RNA in situ) PMID:15226823
- Zfp622 (zinc finger protein 622): (TS22, RNA in situ) PMID:15226823
- Fgf15: (TS22, RNA in situ) PMID:11180952; (TS22, RNA in situ) PMID:15226823; 4 more
- Crx: (TS22, RNA in situ) PMID:15226823; (TS22, RNA in situ) PMID:20705279; 2 more
- Klf13: (TS22, RNA in situ) PMID:15226823
- Ackr1: (TS22, RNA in situ) PMID:15226823
- Six3os1: (TS20, RNA in situ) PMID:15226823; (TS22, RNA in situ) PMID:15226823; 1 more
- Whrn: (TS20, RNA in situ) PMID:16434480; (TS22, RNA in situ) PMID:16434480
- Ephb2: (TS21, RNA in situ) PMID:10683176
- Ndfip1: (TS22, RNA in situ) PMID:15226823
- Mtus1 (mitochondrial tumor suppressor 1): (TS22, RNA in situ) PMID:15226823; (TS20, RNA in situ) PMID:15226823
- Crym: (TS22, RNA in situ) PMID:12702772
- Foxd1: (TS19, RNA in situ) PMID:7815060; (TS22, RNA in situ) PMID:12223410; 1 more
- Anapc2: (TS22, RNA in situ) PMID:15226823
- Lmo4: (TS22, RNA in situ) PMID:15226823
- Nrp1: (TS22, RNA in situ) PMID:8748368; (TS21, immunohistochemistry) PMID:8748368
- Plpp3: (TS22, RNA in situ) PMID:15226823
- Emg1: (TS21, RNA in situ) PMID:20858271; (TS19, RNA in situ) PMID:20858271
- Gba1 (glucosylceramidase beta 1): (TS20, RNA in situ) PMID:11749048
- Gramd4: (TS22, RNA in situ) PMID:15226823
- Clk2: (TS22, RNA in situ) PMID:15226823
- Tlr7: (TS20, immunohistochemistry) PMID:40521682
- Lbx2 (ladybird homeobox 2): (TS22, RNA in situ) PMID:10473138
- Pou3f2: (TS21, RNA in situ) PMID:15893976
- Pwp1: (TS22, RNA in situ) PMID:15226823
- Agrn: (TS22, RNA in situ) PMID:15226823
- Cdk5rap3: (TS22, RNA in situ) PMID:15226823
- Mest (mesoderm specific transcript): (TS22, RNA in situ) PMID:15226823; (TS20, RNA in situ) PMID:15226823
- Wipi1: (TS22, RNA in situ) PMID:15226823
- Rax: (TS22, RNA in situ) PMID:15226823; (TS20, RNA in situ) PMID:15226823; 1 more
- Glul: (TS20, RNA in situ) PMID:15226823; (TS22, RNA in situ) PMID:15226823; 1 more
- Rpl15: (TS22, RNA in situ) PMID:15226823
- Racgap1 (Rac GTPase-activating protein 1): (TS22, RNA in situ) PMID:11180952; (TS20, RNA in situ) PMID:11180952; 1 more
- Lrp6: (TS22, RNA in situ) PMID:15226823
- Ddr1: (TS22, RNA in situ) PMID:15226823
- Cfap251: (TS22, RNA in situ) PMID:15226823
- Ece1: (TS22, RNA in situ) PMID:15226823; (TS20, RNA in situ) PMID:15226823
- Cyp26a1: (TS19, RNA in situ) PMID:11520679; (TS19, RNA in situ) PMID:9250660; 2 more
- Rbpj: (TS22, RNA in situ) PMID:15226823
- Afdn: (TS21, immunohistochemistry) PMID:10704870
- Myb: (TS22, RNA in situ) PMID:15226823
- Fyn: (TS22, RNA in situ) PMID:11180952; (TS21, RNA in situ) PMID:11180952
- Ints6: (TS20, RNA in situ) PMID:11180952; (TS22, RNA in situ) PMID:11180952; 1 more
- Amer3: (TS21, RNA in situ) PMID:20503382
- Rbl1: (TS22, immunohistochemistry) PMID:15939381
- Pcdh15: (TS22, RNA in situ) PMID:11429292; (TS20, RNA in situ) PMID:11429292
- Zfp41: (TS20, RNA in situ) PMID:15226823; (TS22, RNA in situ) PMID:15226823
- Id3: (TS22, RNA in situ) PMID:12702772; (TS22, RNA in situ) PMID:8989524; 1 more
- Ttc9b: (TS22, RNA in situ) PMID:15226823
- Ctnna2: (TS21, immunohistochemistry) PMID:8174789; (TS20, RNA in situ) PMID:8174789
- Chga (chromogranin A): (TS22, RNA in situ) PMID:15226823
- Fscn1: (TS22, RNA in situ) PMID:15465486; (TS20, RNA in situ) PMID:15465486
- Zfp386: (TS22, RNA in situ) PMID:15226823
- Dpysl4: (TS22, RNA in situ) PMID:15226823
- Usp22: (TS22, RNA in situ) PMID:15226823
- Tacc1: (TS22, immunohistochemistry) PMID:16496324
- Abl1 (Abl proto-oncogene 1, non-receptor tyrosine kinase): (TS22, RNA in situ) PMID:15226823
- Isl1: (TS22, RNA in situ) PMID:11180952; (TS21, RNA in situ) PMID:11180952; 1 more
- Pafah1b1: (TS19, RNA in situ) PMID:22522921
- Tra2a (transformer 2 alpha): (TS22, RNA in situ) PMID:15226823
- Aurka: (TS22, RNA in situ) PMID:15226823
- Xist: (TS22, RNA in situ) PMID:15226823
- Hbp1: (TS22, RNA in situ) PMID:15226823
- Dclk2 (doublecortin-like kinase 2): (TS22, RNA in situ) PMID:16869982
- Rgs9bp: (TS22, RNA in situ) PMID:15226823
- Col22a1: (TS22, RNA in situ) PMID:15226823
- Nup98: (TS20, RNA in situ) PMID:15226823
- Gabrb3: (TS22, RNA in situ) PMID:15226823
- Wnt11: (TS20, RNA in situ) PMID:15226823
- Jag2: (TS20, RNA in situ) PMID:9486542
- Ephb1: (TS21, RNA in situ) PMID:12971893
- Chmp3: (TS22, RNA in situ) PMID:12702772
- Aldh1a1 (aldehyde dehydrogenase family 1, subfamily A1): (TS20, RNA in situ) PMID:19449303
- Zfand5: (TS22, RNA in situ) PMID:15226823
- Zfp768: (TS22, RNA in situ) PMID:15226823
- Endod1: (TS20, RNA in situ) PMID:15226823; (TS22, RNA in situ) PMID:15226823
- Sfrp2: (TS22, RNA in situ) PMID:15226823; (TS22, RNA in situ) PMID:9739103; 2 more
- Igfbp5: (TS20, RNA in situ) PMID:19449303
- Cfl2: (TS22, RNA in situ) PMID:12702772
- Dll4: (TS20, RNA in situ) PMID:11798067
- Insl5: (TS22, RNA in situ) PMID:15226823
- Foxn4: (TS19, RNA in situ) PMID:11520680; (TS22, RNA in situ) PMID:15226823
- Vcl: (TS20, RNA in situ) PMID:19449303
- Rnf167: (TS22, RNA in situ) PMID:15226823; (TS20, RNA in situ) PMID:15226823
- Tmem86a (transmembrane protein 86A): (TS22, RNA in situ) PMID:15226823; (TS20, RNA in situ) PMID:15226823
- Dvl2: (TS20, RNA in situ) PMID:15226823
- Kpna2: (TS21, RNA in situ) PMID:11180952; (TS20, RNA in situ) PMID:11180952; 1 more
- Pcna: (TS20, immunohistochemistry) PMID:12619134
- Ephb3: (TS21, RNA in situ) PMID:10683176
- Mms19: (TS22, RNA in situ) PMID:15226823
- Sorcs1: (TS22, RNA in situ) PMID:11201086
- Vax1: (TS20, RNA in situ) PMID:12223410
- Irx3 (Iroquois related homeobox 3): (TS21, RNA in situ) PMID:11520674; (TS21, RNA in situ) PMID:10704856
- Ilk: (TS22, RNA in situ) PMID:15226823
- Gabbr1: (TS22, RNA in situ) PMID:15226823
- Hjurp: (TS22, RNA in situ) PMID:15226823
- Crocc: (TS17, immunohistochemistry) PMID:12427867
- Mknk2: (TS22, RNA in situ) PMID:15226823
- Rdh10: (TS20, RNA in situ) PMID:18399539
- Zbtb18: (TS21, RNA in situ) PMID:17447250
- Rpl14: (TS22, RNA in situ) PMID:15226823; (TS20, RNA in situ) PMID:15226823
- Lgr5: (TS21, RNA in situ) PMID:9920770; (TS19, RNA in situ) PMID:9920770
- Ids: (TS22, RNA in situ) PMID:20503373
- Pgghg: (TS22, RNA in situ) PMID:15226823
- Otx2: (TS21, immunohistochemistry) PMID:9753681; (TS22, RNA in situ) PMID:15226823; 1 more
- Kcnk1: (TS22, RNA in situ) PMID:15226823
- Pou4f1: (TS21, immunohistochemistry) PMID:8645597
- Kcnh2: (TS21, RNA in situ) PMID:14643686
- Gak: (TS22, RNA in situ) PMID:15226823; (TS20, RNA in situ) PMID:15226823
- Ofd1: (TS22, RNA in situ) PMID:11179005
- Islr2: (TS22, RNA in situ) PMID:15226823
- Reln: (TS22, RNA in situ) PMID:9182958
- Appl2: (TS22, RNA in situ) PMID:15226823
- Mab21l1: (TS22, RNA in situ) PMID:15226823; (TS20, RNA in situ) PMID:15226823
- Kcnh6: (TS21, RNA in situ) PMID:14643686
- Dnajb6: (TS20, knock-in reporter) PMID:10021343
- Six3: (TS19, RNA in situ) PMID:8575305; (TS20, RNA in situ) PMID:15226823; 6 more
- Kpnb1: (TS20, RNA in situ) PMID:15226823; (TS22, RNA in situ) PMID:15226823
- Fgfr2: (TS22, RNA in situ) PMID:15226823; (TS20, RNA in situ) PMID:15226823
- Scamp1 (secretory carrier membrane protein 1): (TS22, RNA in situ) PMID:15226823
- Src: (TS22, RNA in situ) PMID:15226823
- Tbx20: (TS19, RNA in situ) PMID:11118890; (TS19, RNA in situ) PMID:10940636
- Nnat: (TS22, RNA in situ) PMID:15226823
- Gpsm2: (TS22, RNA in situ) PMID:19122831; (TS19, RNA in situ) PMID:19122831; 4 more
- Prrx1: (TS22, RNA in situ) PMID:15226823
- Meis1 (Meis homeobox 1): (TS20, RNA in situ) PMID:18216174
- Spred2: (TS19, knock-in reporter) PMID:20882678; (TS21, knock-in reporter) PMID:20882678
- Mcc: (TS19, knock-in reporter) PMID:22016184; (TS20, knock-in reporter) PMID:22016184
- Rgs16: (TS22, RNA in situ) PMID:15226823
- Ttyh1: (TS22, RNA in situ) PMID:15226823
- Irx2: (TS20, RNA in situ) PMID:10704856; (TS21, RNA in situ) PMID:10704856; 2 more
- Rbl2: (TS22, immunohistochemistry) PMID:15939381
- Plag1: (TS20, RNA in situ) PMID:16193498
- Fras1: (TS22, immunohistochemistry) PMID:17462874; (TS20, immunohistochemistry) PMID:17251066
- Mast1: (TS22, RNA in situ) PMID:15226823
- Snap25: (TS22, RNA in situ) PMID:15226823
- Bmp4: (TS22, RNA in situ) PMID:11180952; (TS21, RNA in situ) PMID:11180952
- Btbd17 (BTB domain containing 17): (TS22, RNA in situ) PMID:15226823
- Btf3: (TS22, RNA in situ) PMID:15226823
- Nr2f1: (TS20, RNA in situ) PMID:19449303
- Amer1: (TS21, RNA in situ) PMID:20503382
- Eya3: (TS22, RNA in situ) PMID:15226823; (TS20, RNA in situ) PMID:15226823
- Edn1: (TS22, RNA in situ) PMID:11180952; (TS20, RNA in situ) PMID:11180952; 1 more
- Pgrmc2: (TS22, RNA in situ) PMID:15226823
- Eaf2 (ELL associated factor 2): (TS20, RNA in situ) PMID:14517999
- Apc (APC, WNT signaling pathway regulator): (TS20, RNA in situ) PMID:15226823
- Brd7: (TS22, RNA in situ) PMID:15226823; (TS20, RNA in situ) PMID:15226823
- Otx1: (TS21, RNA in situ) PMID:11493524; (TS20, RNA in situ) PMID:7779685; 1 more
- Mak: (TS22, RNA in situ) PMID:8359591
- Eipr1: (TS22, RNA in situ) PMID:15226823
- Cdca4: (TS22, RNA in situ) PMID:16546331
- Pkd1: (TS22, RNA in situ) PMID:15226823
- Ebf4 (early B cell factor 4): (TS22, RNA in situ) PMID:15226823; (TS20, RNA in situ) PMID:15226823
- Fam135a: (TS22, RNA in situ) PMID:15226823; (TS20, RNA in situ) PMID:15226823
- Tbx3 (T-box 3): (TS19, RNA in situ) PMID:8853987; (TS20, RNA in situ) PMID:8853987
- Ralgds: (TS22, RNA in situ) PMID:15226823
- Cdhr1: (TS22, RNA in situ) PMID:16894625
- Ccdc47: (TS22, RNA in situ) PMID:15226823
- Prkci: (TS22, RNA in situ) PMID:15226823
- Slit3: (TS22, RNA in situ) PMID:15226823
- Srgap3: (TS22, RNA in situ) PMID:19137586; (TS21, RNA in situ) PMID:19137586
- Dtna: (TS19, immunohistochemistry) PMID:15261837
- Wnt10a: (TS20, RNA in situ) PMID:15226823
- Dcdc5: (TS22, RNA in situ) PMID:16869982
- Hsd17b11: (TS20, RNA in situ) PMID:19449303
- Nedd8: (TS21, RNA in situ) PMID:15183309
- Tsc22d1: (TS22, RNA in situ) PMID:19449303
- Tcf7l1: (TS20, RNA in situ) PMID:19449303
- Ofcc1: (TS22, RNA in situ) PMID:19766735
- Cops6 (COP9 signalosome subunit 6): (TS22, RNA in situ) PMID:15226823
- Arnt2: (TS21, RNA in situ) PMID:12502753
- Lhx2: (TS22, RNA in situ) PMID:15226823; (TS20, RNA in situ) PMID:15226823
- Aimp1: (TS22, RNA in situ) PMID:10878614; (TS21, RNA in situ) PMID:10878614
- Prkdc (protein kinase, DNA activated, catalytic polypeptide): (TS22, RNA in situ) PMID:15226823
- Miat: (TS22, RNA in situ) PMID:15226823
- Nol7: (TS22, RNA in situ) PMID:15226823
- Mapk1: (TS22, RNA in situ) PMID:15226823
- Phc1: (TS22, RNA in situ) PMID:15226823
- Ywhaz (tyrosine 3-monooxygenase/tryptophan 5-monooxygenase activation protein, zeta polypeptide): (TS22, RNA in situ) PMID:11180952; (TS21, RNA in situ) PMID:11180952; 1 more
- Taf10: (TS20, RNA in situ) PMID:12773572
- Nes: (TS20, immunohistochemistry) PMID:10842089
- Prkd3: (TS22, RNA in situ) PMID:15226823; (TS22, RNA in situ) PMID:16377259
- Lmnb1: (TS22, RNA in situ) PMID:15226823; (TS20, RNA in situ) PMID:15226823
- Leng8: (TS22, RNA in situ) PMID:15226823
- Irx6 (Iroquois homeobox 6): (TS21, RNA in situ) PMID:11335133; (TS21, RNA in situ) PMID:11520674
- Nlk: (TS22, RNA in situ) PMID:15226823
- Polr2f: (TS22, RNA in situ) PMID:15226823
- G3bp1: (TS22, RNA in situ) PMID:15226823
- Cdkn1b: (TS20, RNA in situ) PMID:15226823; (TS22, RNA in situ) PMID:15226823
- Fgfr1: (TS22, RNA in situ) PMID:15226823; (TS20, RNA in situ) PMID:15226823
- Ncln: (TS22, RNA in situ) PMID:15226823
- Sox11: (TS20, RNA in situ) PMID:15226823; (TS22, RNA in situ) PMID:15226823
- Arhgap11a: (TS22, RNA in situ) PMID:15226823
- Pcdh19: (TS20, RNA in situ) PMID:16682261
- 2410002F23Rik: (TS20, RNA in situ) PMID:15226823; (TS22, RNA in situ) PMID:15226823
- Clpb: (TS20, RNA in situ) PMID:15226823; (TS22, RNA in situ) PMID:15226823
- Itga6 (integrin alpha 6): (TS20, RNA in situ) PMID:8573717
- Acvr2b: (TS21, RNA in situ) PMID:7821227
- Rpl23: (TS22, RNA in situ) PMID:15226823
- Rorb: (TS22, RNA in situ) PMID:15226823; (TS20, RNA in situ) PMID:15226823
- G2e3: (TS20, knock-in reporter) PMID:18511420
- Bmpr1b: (TS20, RNA in situ) PMID:7750489
- Nsd1: (TS22, RNA in situ) PMID:15226823
- Nhlh2 (nescient helix loop helix 2): (TS22, RNA in situ) PMID:15226823
- Pclaf: (TS19, RNA in situ) PMID:16815099
- Six6: (TS19, RNA in situ) PMID:10473118; (TS21, RNA in situ) PMID:10381575; 5 more
- Vsx2: (TS21, RNA in situ) PMID:15893976; (TS20, RNA in situ) PMID:15226823; 4 more
- Yap1 (yes-associated protein 1): (TS17, immunohistochemistry) PMID:27616714
- Cops5: (TS21, RNA in situ) PMID:15183309
- Plxnb1: (TS22, RNA in situ) PMID:15661641
- Mpp1: (TS22, RNA in situ) PMID:17584769
- Hs6st2: (TS19, RNA in situ) PMID:15499561
- Foxg1: (TS22, knock-in reporter) PMID:15240555; (TS17, knock-in reporter) PMID:7605629; 2 more
- Atoh7: (TS22, RNA in situ) PMID:11748141
- Casz1: (TS22, RNA in situ) PMID:15226823
- Dclk1: (TS22, RNA in situ) PMID:16869982
- Mcm9: (TS22, RNA in situ) PMID:15226823
- Bhlhe41: (TS20, RNA in situ) PMID:12175508; (TS19, RNA in situ) PMID:12175508
- Cul1 (cullin 1): (TS22, RNA in situ) PMID:15226823; (TS20, RNA in situ) PMID:15226823
- Fbxo25: (TS22, RNA in situ) PMID:16278047
- Trafd1: (TS22, RNA in situ) PMID:15226823
- Rasl10b: (TS22, RNA in situ) PMID:15226823
- Nxnl1 (nucleoredoxin-like 1): (TS22, RNA in situ) PMID:15226823
- Fzd1: (TS22, RNA in situ) PMID:15226823
- Fzd5: (TS19, RNA in situ) PMID:18489003; (TS19, RNA in situ) PMID:18364260; 4 more
- B4galt7: (TS20, RNA in situ) PMID:15226823
- Pdk3: (TS22, RNA in situ) PMID:15226823
- Synj2bp: (TS22, RNA in situ) PMID:15226823
- Setd6: (TS22, RNA in situ) PMID:15226823
- Rnasek: (TS22, RNA in situ) PMID:15226823
- Csnk2a1: (TS20, RNA in situ) PMID:15226823; (TS22, RNA in situ) PMID:15226823
- Ppp4c: (TS22, RNA in situ) PMID:15226823
- Rbp1: (TS20, RNA in situ) PMID:1966045
- Fgf9: (TS19, RNA in situ) PMID:11748141; (TS17, RNA in situ) PMID:10474167
- Trpm3: (TS22, RNA in situ) PMID:15226823; (TS20, RNA in situ) PMID:15226823
- Pafah1b3: (TS19, RNA in situ) PMID:22522921
- Myo1h: (TS22, RNA in situ) PMID:15226823
- Nutf2: (TS22, RNA in situ) PMID:15226823; (TS20, RNA in situ) PMID:15226823
- Acin1: (TS22, RNA in situ) PMID:15226823; (TS20, RNA in situ) PMID:15226823
- Cdk5r2: (TS22, RNA in situ) PMID:15226823
- Pomt1: (TS21, immunohistochemistry) PMID:17456771
- Ppp2r5a (protein phosphatase 2, regulatory subunit B', alpha): (TS22, RNA in situ) PMID:15226823
- Dkk3: (TS22, RNA in situ) PMID:15226823
- Plch1: (TS22, RNA in situ) PMID:15226823
- Ybx1: (TS22, RNA in situ) PMID:15226823
- Sall3: (TS22, RNA in situ) PMID:15226823
- Scarb2 (scavenger receptor class B, member 2): (TS22, RNA in situ) PMID:15226823
- Itpk1: (TS20, knock-in reporter) PMID:19482943
- Cdh20: (TS22, RNA in situ) PMID:10433813; (TS18, RNA in situ) PMID:10433813
- Robo4: (TS22, RNA in situ) PMID:15226823; (TS20, RNA in situ) PMID:15226823
- Arnt: (TS21, RNA in situ) PMID:12502753
- Plxnb2: (TS22, RNA in situ) PMID:15661641
- Gli1: (TS22, RNA in situ) PMID:8150204
- Mpp4: (TS20, RNA in situ) PMID:15226823; (TS22, RNA in situ) PMID:15226823
- Alk: (TS22, RNA in situ) PMID:16458083; (TS21, immunohistochemistry) PMID:16458083; 3 more
- Bicdl1: (TS21, RNA in situ) PMID:20360680
- Nrg1: (TS18, RNA in situ) PMID:8302832
- Shisal1: (TS22, RNA in situ) PMID:15226823
- Ctnnb1: (TS20, RNA in situ) PMID:15226823; (TS22, RNA in situ) PMID:15226823
- Usf2: (TS22, RNA in situ) PMID:15226823; (TS20, RNA in situ) PMID:15226823
- Fzd9 (frizzled class receptor 9): (TS20, RNA in situ) PMID:15226823; (TS22, RNA in situ) PMID:15226823
- Slc6a15: (TS22, RNA in situ) PMID:15226823
- Fzd3: (TS22, RNA in situ) PMID:15226823
- Tubb3: (TS19, immunohistochemistry) PMID:23271560; (TS20, immunohistochemistry) PMID:26670829
- Oprd1: (TS20, RNA in situ) PMID:15226823; (TS22, RNA in situ) PMID:15226823
- Fbl: (TS22, RNA in situ) PMID:15226823
- Traf4: (TS20, RNA in situ) PMID:9507120
- Uchl1: (TS22, immunohistochemistry) PMID:14562616
- Atp6v1b2: (TS22, RNA in situ) PMID:15226823
- Palm: (TS19, immunohistochemistry) PMID:15969763; (TS20, immunohistochemistry) PMID:15969763
- Mkln1: (TS22, RNA in situ) PMID:17049906; (TS20, RNA in situ) PMID:17049906
- Gsr: (TS20, RNA in situ) PMID:15226823; (TS22, RNA in situ) PMID:15226823
- Sema4g: (TS20, RNA in situ) PMID:10495281; (TS22, RNA in situ) PMID:10495281
- Cds1: (TS22, RNA in situ) PMID:15226823
- Clmb: (TS22, RNA in situ) PMID:15226823
- Eny2: (TS22, RNA in situ) PMID:12702772
- Trim24: (TS20, RNA in situ) PMID:10525195
- Ndn: (TS22, RNA in situ) PMID:15226823; (TS20, RNA in situ) PMID:15226823
- Rb1: (TS22, immunohistochemistry) PMID:15939381
- Zfp704: (TS19, knock-in reporter) PMID:17693064
- Rcor2: (TS20, RNA in situ) PMID:11578870
- Eya2: (TS22, RNA in situ) PMID:15226823
- Uxt: (TS22, RNA in situ) PMID:15226823
- Tcn2: (TS20, RNA in situ) PMID:19449303
- Fabp5: (TS22, RNA in situ) PMID:15226823; (TS20, RNA in situ) PMID:15226823
- Aldh1a3: (TS19, RNA in situ) PMID:11025231
- Birc5: (TS20, RNA in situ) PMID:15226823; (TS22, RNA in situ) PMID:15226823
- Hs6st1: (TS22, RNA in situ) PMID:15499561
- Gpr37: (TS22, RNA in situ) PMID:15226823
- Nrarp: (TS22, RNA in situ) PMID:15226823
- Spag5: (TS20, RNA in situ) PMID:23351521; (TS22, RNA in situ) PMID:23351521
- Trim37: (TS22, RNA in situ) PMID:11578880
- Tub: (TS21, RNA in situ) PMID:9700199
- Frem3: (TS22, immunohistochemistry) PMID:17462874; (TS20, immunohistochemistry) PMID:17251066
- Ddah1: (TS22, RNA in situ) PMID:15226823
- Gapdh (glyceraldehyde-3-phosphate dehydrogenase): (TS22, RNA in situ) PMID:11180952; (TS21, RNA in situ) PMID:11180952
- Adam10: (TS21, immunohistochemistry) PMID:27224017
- Ddo (D-aspartate oxidase): (TS22, RNA in situ) PMID:15226823
- Twsg1: (TS22, RNA in situ) PMID:15226823
- Cdh6: (TS17, RNA in situ) PMID:23045641; (TS20, RNA in situ) PMID:23045641
- Tacc2: (TS22, RNA in situ) PMID:15226823
- Shroom2: (TS22, immunohistochemistry) PMID:17666436
- Dlx1: (TS20, immunohistochemistry) PMID:10516593
- Spc25: (TS22, RNA in situ) PMID:15226823
- Id2: (TS20, RNA in situ) PMID:8989524; (TS22, RNA in situ) PMID:8989524
- Ssh1: (TS22, RNA in situ) PMID:14531860
- Suz12: (TS22, RNA in situ) PMID:15226823
- Rab11fip3: (TS21, RNA in situ) PMID:17089410
- Iftap (intraflagellar transport associated protein): (TS22, RNA in situ) PMID:15226823
- Pou3f1: (TS21, RNA in situ) PMID:15893976
- Dtx4: (TS22, RNA in situ) PMID:15226823
- Id4: (TS22, RNA in situ) PMID:8989524
- Cenpk: (TS22, RNA in situ) PMID:15226823
- Mbtd1: (TS22, RNA in situ) PMID:15226823
- Dohh: (TS22, RNA in situ) PMID:15226823
- Dach1: (TS19, RNA in situ) PMID:9651501
- Ssh3: (TS22, RNA in situ) PMID:14531860
- Zranb1: (TS22, RNA in situ) PMID:15226823
- Crabp2: (TS21, RNA in situ) PMID:1333403
- Mtcl3: (TS22, RNA in situ) PMID:15226823
- Smad9: (TS19, knock-in reporter) PMID:16765933
- Neo1: (TS22, immunohistochemistry) PMID:16552762
- Daam1: (TS20, knock-in reporter) PMID:25540130
- Acvr1b: (TS20, RNA in situ) PMID:7577669
- Adgrg1: (TS22, RNA in situ) PMID:15226823
- Rp1l1: (TS22, RNA in situ) PMID:16869982
- Kbtbd11 (kelch repeat and BTB (POZ) domain containing 11): (TS22, RNA in situ) PMID:15226823
- Srgap1 (SLIT-ROBO Rho GTPase activating protein 1): (TS22, RNA in situ) PMID:19137586
- Sfrp4 (secreted frizzled-related protein 4): (TS20, RNA in situ) PMID:9739103; (TS22, RNA in situ) PMID:9739103
- Abcf2: (TS20, RNA in situ) PMID:15226823; (TS22, RNA in situ) PMID:15226823
- Ctf2: (TS22, RNA in situ) PMID:15051883
- Neurod1: (TS22, RNA in situ) PMID:15226823; (TS20, RNA in situ) PMID:15226823; 1 more
- Wdr6: (TS22, RNA in situ) PMID:15226823
- Eml4: (TS20, RNA in situ) PMID:15226823; (TS22, RNA in situ) PMID:15226823
- Plagl1: (TS20, RNA in situ) PMID:16193498; (TS20, RNA in situ) PMID:11578877
- Dlx2: (TS19, immunohistochemistry) PMID:17969168; (TS21, immunohistochemistry) PMID:14769946; 1 more
- Arhgef10: (TS20, RNA in situ) PMID:14508709
- Plec: (TS22, RNA in situ) PMID:12702772; (TS22, RNA in situ) PMID:15226823
- Gnai2: (TS22, RNA in situ) PMID:15226823
- Trappc1 (trafficking protein particle complex 1): (TS22, RNA in situ) PMID:15226823; (TS20, RNA in situ) PMID:15226823
- Calm1: (TS21, RNA in situ) PMID:11180952; (TS22, RNA in situ) PMID:11180952
- Pax6: (TS22, RNA in situ) PMID:10885750; (TS22, RNA in situ) PMID:11748141; 7 more
- Notch1: (TS21, RNA in situ) PMID:1425352
- Frem1 (Fras1 related extracellular matrix protein 1): (TS22, immunohistochemistry) PMID:17462874; (TS20, immunohistochemistry) PMID:17251066
- Fzd6: (TS22, RNA in situ) PMID:15226823
- Rab3gap1 (RAB3 GTPase activating protein subunit 1): (TS22, RNA in situ) PMID:15226823; (TS20, RNA in situ) PMID:15226823
- Ttc3: (TS22, RNA in situ) PMID:10473140
- Dcx (doublecortin): (TS22, RNA in situ) PMID:16869982
- Srgap2: (TS21, RNA in situ) PMID:19137586; (TS22, RNA in situ) PMID:19137586
- Rmdn3: (TS20, immunohistochemistry) PMID:18084773; (TS22, RNA in situ) PMID:18084773; 1 more
- Ciao1: (TS22, RNA in situ) PMID:15226823
- Nudt18: (TS22, RNA in situ) PMID:15226823
- Erdr1y: (TS22, RNA in situ) PMID:15226823; (TS20, RNA in situ) PMID:15226823
- Fus: (TS22, RNA in situ) PMID:12950080; (TS21, RNA in situ) PMID:12950080
- Irx1: (TS21, RNA in situ) PMID:10704856; (TS21, RNA in situ) PMID:11520674
- Nkd1: (TS22, RNA in situ) PMID:15226823
- Glis3: (TS19, RNA in situ) PMID:14500813
- Atp6ap2: (TS22, RNA in situ) PMID:15226823
- Tgfb2: (TS22, RNA in situ) PMID:1707784; (TS20, RNA in situ) PMID:19449303
- Pum1: (TS22, RNA in situ) PMID:15226823
- Pbx1: (TS20, immunohistochemistry) PMID:11118899
- Ccne1: (TS20, RNA in situ) PMID:19449303
- Get4: (TS22, RNA in situ) PMID:15226823
- Hes6 (hairy and enhancer of split 6): (TS20, RNA in situ) PMID:10851137
- Mxd3 (Max dimerization protein 3): (TS22, RNA in situ) PMID:15226823
- Dct: (TS20, RNA in situ) PMID:7789273
- Cul5 (cullin 5): (TS19, knock-in reporter) PMID:30269386
- Scand1: (TS22, RNA in situ) PMID:15226823
- Ybx3: (TS22, RNA in situ) PMID:15226823
- Ebf1: (TS20, immunohistochemistry) PMID:8756438; (TS22, immunohistochemistry) PMID:8756438
- Hmga1: (TS20, RNA in situ) PMID:15226823; (TS22, RNA in situ) PMID:15226823
- Arl6ip1: (TS22, RNA in situ) PMID:15226823
- Thra: (TS22, RNA in situ) PMID:11180952
- Plagl2: (TS20, RNA in situ) PMID:16193498
- Amer2 (APC membrane recruitment 2): (TS21, RNA in situ) PMID:20503382
- Sema3a: (TS19, RNA in situ) PMID:9204478
- Adam17: (TS21, immunohistochemistry) PMID:27224017
- Gphn: (TS22, RNA in situ) PMID:15226823
- Chaf1b: (TS20, RNA in situ) PMID:15226823; (TS22, RNA in situ) PMID:15226823
- Frem2: (TS20, immunohistochemistry) PMID:17251066; (TS22, immunohistochemistry) PMID:17462874
- Etv5: (TS21, RNA in situ) PMID:9285689
- Ccnd3: (TS20, RNA in situ) PMID:19449303
- Pdcd1: (TS22, immunohistochemistry) PMID:19420345
- Ulk1: (TS22, RNA in situ) PMID:15226823; (TS20, RNA in situ) PMID:15226823
- Prom1: (TS20, immunohistochemistry) PMID:10587575
- Lrrc59: (TS22, RNA in situ) PMID:15226823
- Atf7ip: (TS22, RNA in situ) PMID:10777215
- Asf1b: (TS22, RNA in situ) PMID:15226823
- Chka: (TS22, RNA in situ) PMID:15226823
- Cks1b: (TS22, RNA in situ) PMID:15226823
- Jpt2: (TS22, RNA in situ) PMID:15226823
- Tubb5: (TS22, RNA in situ) PMID:15226823; (TS20, RNA in situ) PMID:15226823
- Rnf187: (TS22, RNA in situ) PMID:15226823
- Srpk2: (TS22, RNA in situ) PMID:15226823
- Tbx2: (TS22, RNA in situ) PMID:15226823; (TS20, RNA in situ) PMID:8853987; 1 more
- Tmsb10: (TS20, RNA in situ) PMID:11180952; (TS21, RNA in situ) PMID:11180952; 1 more
- Pcsk4: (TS22, RNA in situ) PMID:15226823
- Ccdc43: (TS22, RNA in situ) PMID:15226823; (TS20, RNA in situ) PMID:15226823
- Hmx1: (TS20, RNA in situ) PMID:11091080; (TS22, RNA in situ) PMID:11091080; 1 more
- H2ax: (TS20, RNA in situ) PMID:15226823; (TS22, RNA in situ) PMID:15226823
- Id1: (TS20, RNA in situ) PMID:8989524; (TS20, RNA in situ) PMID:1426618; 1 more
- Col2a1: (TS22, RNA in situ) PMID:1879363
- Apbb2 (amyloid beta precursor protein binding family B member 2): (TS21, RNA in situ) PMID:11180952; (TS22, RNA in situ) PMID:11180952
- Abca2: (TS22, RNA in situ) PMID:15226823
- Ccz1: (TS22, RNA in situ) PMID:15226823
- Dr1: (TS22, RNA in situ) PMID:15226823
- Hes5: (TS22, RNA in situ) PMID:15226823
- Maf1: (TS22, RNA in situ) PMID:15226823
- Erdr1x: (TS22, RNA in situ) PMID:15226823; (TS20, RNA in situ) PMID:15226823
- Cnot4: (TS20, RNA in situ) PMID:15226823; (TS22, RNA in situ) PMID:15226823
- Washc2: (TS22, RNA in situ) PMID:15226823
- Ret: (TS20, RNA in situ) PMID:10373304; (TS21, RNA in situ) PMID:8306871
- Hmgn2: (TS22, RNA in situ) PMID:15226823; (TS20, RNA in situ) PMID:15226823
- Phactr1: (TS20, RNA in situ) PMID:15226823; (TS22, RNA in situ) PMID:15226823
- Cntn2 (contactin 2): (TS21, immunohistochemistry) PMID:8089271
- Necab2: (TS20, RNA in situ) PMID:11641222
- Ssh2: (TS22, RNA in situ) PMID:14531860
- Mast2: (TS22, RNA in situ) PMID:15226823; (TS20, RNA in situ) PMID:15226823
- Prdm1: (TS22, immunohistochemistry) PMID:12204275; (TS18, immunohistochemistry) PMID:12204275; 1 more
- Dlg1: (TS20, knock-in reporter) PMID:11238884
- Kdm5b (lysine demethylase 5B): (TS22, RNA in situ) PMID:14516692
- Meg3 (maternally expressed 3): (TS22, RNA in situ) PMID:15226823
- Cnot9: (TS22, knock-in reporter) PMID:21741365
- Tbx5: (TS20, RNA in situ) PMID:12223410; (TS20, RNA in situ) PMID:8853987; 2 more
- Cdc42ep4: (TS22, RNA in situ) PMID:15226823
- Mycn (Mycn proto-oncogene, bHLH transcription factor): (TS22, RNA in situ) PMID:15226823
- Ppp1r14b: (TS22, RNA in situ) PMID:15226823; (TS20, RNA in situ) PMID:15226823
- Nub1: (TS20, RNA in situ) PMID:15226823
- Stat3: (TS22, immunohistochemistry) PMID:15366002
- Fzd2: (TS22, RNA in situ) PMID:15226823; (TS20, RNA in situ) PMID:15226823
- Eps15l1: (TS22, immunohistochemistry) PMID:10906484
- Psmd11: (TS20, RNA in situ) PMID:15226823; (TS22, RNA in situ) PMID:15226823
- Npdc1: (TS22, RNA in situ) PMID:15226823
- Ypel5: (TS22, RNA in situ) PMID:15226823; (TS20, RNA in situ) PMID:15226823
- Sorcs2: (TS22, RNA in situ) PMID:15226823
- Ccnd1: (TS20, RNA in situ) PMID:15226823; (TS22, RNA in situ) PMID:7664341; 1 more
- Kitl: (TS22, RNA in situ) PMID:15226823
- Sall2 (spalt like transcription factor 2): (TS22, RNA in situ) PMID:15226823; (TS20, RNA in situ) PMID:15226823
- Grb10: (TS20, RNA in situ) PMID:15226823; (TS22, RNA in situ) PMID:15226823
- Sort1: (TS22, RNA in situ) PMID:10064893
- Slit2: (TS20, RNA in situ) PMID:15226823; (TS22, RNA in situ) PMID:15226823
- Dusp8: (TS22, RNA in situ) PMID:15226823
- 4930447C04Rik: (TS22, RNA in situ) PMID:15703187
- Zfp24: (TS20, RNA in situ) PMID:18096443
- Gldc: (TS22, RNA in situ) PMID:15226823
- Hells: (TS22, RNA in situ) PMID:15226823
- Septin5: (TS22, RNA in situ) PMID:15226823
- Gtf2ird1: (TS19, immunohistochemistry) PMID:12971990; (TS22, immunohistochemistry) PMID:12971990; 2 more
- Deaf1: (TS22, RNA in situ) PMID:15226823
- Plppr2: (TS22, RNA in situ) PMID:15226823; (TS20, RNA in situ) PMID:15226823
- Rfc1: (TS20, RNA in situ) PMID:15226823; (TS22, RNA in situ) PMID:15226823
- Hes1: (TS20, RNA in situ) PMID:8607991
- Mkx: (TS20, RNA in situ) PMID:16824806
- Zfp593os: (TS22, RNA in situ) PMID:15226823
- Vax2: (TS22, RNA in situ) PMID:11830578; (TS19, RNA in situ) PMID:11830578
- Rasa3: (TS22, RNA in situ) PMID:15226823
- P2rx5: (TS19, immunohistochemistry) PMID:23271560
- Sox9: (TS17, immunohistochemistry) PMID:27616714
- Sem1: (TS22, RNA in situ) PMID:15226823; (TS22, RNA in situ) PMID:12702772; 1 more
- Phtf1: (TS22, RNA in situ) PMID:15226823
- Arln: (TS22, RNA in situ) PMID:15226823
- Ascl1: (TS22, RNA in situ) PMID:10704856
- Cltb: (TS22, RNA in situ) PMID:15226823
- Bmp7: (TS22, RNA in situ) PMID:15226823
- Tle3: (TS20, RNA in situ) PMID:8989517
- Atf2: (TS22, RNA in situ) PMID:15226823
- Usp9x: (TS20, RNA in situ) PMID:9178254; (TS19, RNA in situ) PMID:9178254; 2 more
- Bmpr1a (bone morphogenetic protein receptor, type 1A): (TS20, RNA in situ) PMID:7750489
- Map2k2: (TS22, RNA in situ) PMID:9149902
- Usp33: (TS22, RNA in situ) PMID:15226823
- Fbxo27: (TS22, RNA in situ) PMID:15226823
- Vopp1 (vesicular, overexpressed in cancer, prosurvival protein 1): (TS22, RNA in situ) PMID:15226823
- Crabp1: (TS21, RNA in situ) PMID:1333403; (TS21, RNA in situ) PMID:11180952; 5 more
- Etv1: (TS21, RNA in situ) PMID:9285689
